# metanephric capsule specification

Organism: Mus musculus
Source: Gene Ontology annotations
Aspect: biological process
Evidence codes: IMP mutant phenotype

The regionalization process in which the identity of the metanephric capsule is specified. Identity is considered to be the aggregate of characteristics by which a structure is recognized.

Genes annotated directly (1):
- Foxd1 (forkhead box D1): involved in, IMP PMID:15634693

Identifier: GO:0072267
Parent terms: is a renal capsule specification; is a pattern specification involved in metanephros development; part of metanephric capsule formation
